Organism: Mus musculus
Source: Enrichr library MGI Mammalian Phenotype Level 4 2024
Set type: genes associated with a phenotype
Resource: http://www.informatics.jax.org/

Genes (23):
- Pax9 (paired box 9)
- Vwde (von Willebrand factor D and EGF domains)
- Nfic (nuclear factor I/C)
- Dlx5 (distal-less homeobox 5)
- Satb2 (special AT-rich sequence binding protein 2)
- Wnt10a (WNT family member 10A)
- Ibsp (integrin binding sialoprotein)
- Pitx2 (paired-like homeodomain transcription factor 2)
- Notum (notum palmitoleoyl-protein carboxylesterase)
- Rps6ka3 (ribosomal protein S6 kinase A3)
- Edar (ectodysplasin-A receptor)
- Ostm1 (osteopetrosis associated transmembrane protein 1)
- Adamts2 (ADAM metallopeptidase with thrombospondin type 1 motif 2)
- Ngfr (nerve growth factor receptor (TNFR superfamily, member 16))
- Gata3 (GATA binding protein 3)
- Cpne7 (copine VII)
- Fam20a (FAM20A, golgi associated secretory pathway pseudokinase)
- Amelx (amelogenin, X-linked)
- Bmp7 (bone morphogenetic protein 7)
- Evc (EvC ciliary complex subunit 1)
- Runx2 (runt related transcription factor 2)
- Enam (enamelin)
- Eda (ectodysplasin-A)

Gene list: Abnormal Molar Morphology MP:0002689
